ABarappapa
Caenorhabditis elegans, WormBase anatomy annotations

embryonic cell

Identifier: WBbt:0006230
Parent terms: is a embryonic cell

Genes expressed here (6):
- dpy-31 (Zinc metalloproteinase dpy-31): WBPaper00040986
- egl-18 (Putative transcription factor egl-18): WBPaper00004833
- elt-6 (Transcription factor elt-6): WBPaper00004833
- hcp-3 (Histone H3-like centromeric protein hcp-3): uncertain, WBPaper00005281
- myrf-2 (Myelin regulatory factor homolog 2, N-terminal): WBPaper00040986
- nhr-2 (Nuclear hormone receptor family member nhr-2): uncertain, WBPaper00002779
